Gene set: COLO684
Species: Homo sapiens
Database: Harmonizome dataset CCLE Cell Line Gene Mutation Profiles
Set type: cell line
Association: gene-cell line associations by mutation of gene in cell line
Measurement: gene mutation by hybrid capture sequencing

Genes (157):
LRP6, FLI1, FMN2, CSMD3, TAF15, BCR, NLK, SORL1, ASH2L, CARS1, MSH3, NR1H2, BLM, IKBKB, CHD8, ERBB3, CLK3, TOP2A, SIK3, CRTC1, RPL22, NOS3, EIF4A1, TNIK, LRRK1,
TRIM37, ELK1, NIPBL, NEK3, HOXC13, STAG3, ITPR2, MYLK, ADAM28, PAX3, ADAM22, DTX1, HSP90B1, LMTK2, STAT6, MAPKBP1, MINK1, FN1, ZMYM2, NAV3, PRKAA2, TRIM67, MMP1, KCNH2, RB1,
AURKA, MAML1, GUCY2C, MAML3, SMARCA4, AFDN, MASTL, FANCE, PRKCG, RNASEL, BCL3, ALPK1, COQ8A, SLC14A1, GSK3A, FANCG, ADAM17, PCDH15, WNK4, KLK7, MRTFA, STAT5B, DPYD, TGFB3, HMMR,
MTOR, SMO, MLLT3, WDHD1, PTEN, PIK3C2G, HNF1A, FLNA, TENM1, TRPS1, SET, TGFBR2, CSNK1G1, NFIA, CACNB2, DDX1, RALGDS, FBN1, FASTK, PIK3R1, STRADA, CAD, RBL1, ILK, DYRK1A,
GRIA3, BICRA, FZD1, TRIO, RANBP9, CLTCL1, CYLD, ABI1, ATP8B1, PRKDC, PHF3, SS18L1, BAX, CDK11B, CXCL12, ARHGEF12, KMT2C, TNKS2, MEN1, TRIM33, ITGA5, LDHA, BAG6, ZNF423, JAK3,
PDE4DIP, MAP3K14, MGA, BMP4, FBXO43, PDGFA, IL1B, NIN, GRK6, FNBP1, ITGB1, ADGRG4, SEPTIN5, ROBO2, XPO4, VDR, NCAM1, TTN, TPM4, LMTK1, AKAP9, GRK4, NCOA3, ROS1, EP300,
STK25, MAP3K5, VEGFC, ELL, CHL1, AKAP12, ETV1
